Gene set: foot muscle
Species: Homo sapiens
Database: Harmonizome dataset TISSUES Text-mining Tissue Protein Expression Evidence Scores
Set type: tissue
Association: protein-tissue associations from automated text-mining of biomedical literature
Measurement: association by text-mining

Genes (87):
- PMP22 (peripheral myelin protein 22)
- ALKBH1 (alkB homolog 1, histone H2A dioxygenase)
- TPPP3 (tubulin polymerization promoting protein family member 3)
- RPL26 (ribosomal protein L26)
- MKX (mohawk homeobox)
- CYP4F22 (cytochrome P450 family 4 subfamily F member 22)
- GDF5 (growth differentiation factor 5)
- PKLR (pyruvate kinase L/R)
- PKM (pyruvate kinase M1/2)
- PLBD2 (phospholipase B domain containing 2)
- GDAP1 (ganglioside induced differentiation associated protein 1)
- SLC18A3 (solute carrier family 18 member A3)
- ZFPM1 (zinc finger protein, FOG family member 1)
- BGN (biglycan)
- YJU2B (YJU2 splicing factor homolog B)
- CFHR1 (complement factor H related 1)
- RLN2 (relaxin 2)
- COL14A1 (collagen type XIV alpha 1 chain)
- COL11A1 (collagen type XI alpha 1 chain)
- COL5A1 (collagen type V alpha 1 chain)
- SLC45A2 (solute carrier family 45 member 2)
- ADGRL4 (adhesion G protein-coupled receptor L4)
- CARD16 (caspase recruitment domain family member 16)
- SMAD9 (SMAD family member 9)
- DCN (decorin)
- DDO (D-aspartate oxidase)
- GSTA3 (glutathione S-transferase alpha 3)
- GSTA4 (glutathione S-transferase alpha 4)
- GSTA2 (glutathione S-transferase alpha 2)
- GSTA1 (glutathione S-transferase alpha 1)
- MVK (mevalonate kinase)
- ACRV1 (acrosomal vesicle protein 1)
- MIR210 (microRNA 210)
- POSTN (periostin)
- SRMS (src-related kinase lacking C-terminal regulatory tyrosine and N-terminal myristylation sites)
- EDA (ectodysplasin A)
- GABBR1 (gamma-aminobutyric acid type B receptor subunit 1)
- BMP2K (BMP2 inducible kinase)
- GJB6 (gap junction protein beta 6)
- ADAMTS1 (ADAM metallopeptidase with thrombospondin type 1 motif 1)
- ADAMTS5 (ADAM metallopeptidase with thrombospondin type 1 motif 5)
- JMJD6 (jumonji domain containing 6, arginine demethylase and lysine hydroxylase)
- GDNF (glial cell derived neurotrophic factor)
- G6PD (glucose-6-phosphate dehydrogenase)
- NT5C (5', 3'-nucleotidase, cytosolic)
- CDKN2B (cyclin dependent kinase inhibitor 2B)
- COL3A1 (collagen type III alpha 1 chain)
- FBN2 (fibrillin 2)
- MMP14 (matrix metallopeptidase 14)
- CYP26A1 (cytochrome P450 family 26 subfamily A member 1)
- DNAH8 (dynein axonemal heavy chain 8)
- PFKM (phosphofructokinase, muscle)
- PYGB (glycogen phosphorylase B)
- PYGL (glycogen phosphorylase L)
- PYGM (glycogen phosphorylase, muscle associated)
- PPP1CA (protein phosphatase 1 catalytic subunit alpha)
- CAMK2B (calcium/calmodulin dependent protein kinase II beta)
- INA (internexin neuronal intermediate filament protein alpha)
- MYBPC1 (myosin binding protein C1)
- MMP25 (matrix metallopeptidase 25)
- MMP13 (matrix metallopeptidase 13)
- NDUFAB1 (NADH:ubiquinone oxidoreductase subunit AB1)
- ASS1 (argininosuccinate synthase 1)
- ACAN (aggrecan)
- GLUL (glutamate-ammonia ligase)
- LAX1 (lymphocyte transmembrane adaptor 1)
- EEF2 (eukaryotic translation elongation factor 2)
- MMP3 (matrix metallopeptidase 3)
- PNMA2 (PNMA family member 2)
- SLCO1B1 (solute carrier organic anion transporter family member 1B1)
- HPX (hemopexin)
- EIF2S1 (eukaryotic translation initiation factor 2 subunit alpha)
- DICER1 (dicer 1, ribonuclease III)
- GSR (glutathione-disulfide reductase)
- MMP2 (matrix metallopeptidase 2)
- FLNA (filamin A)
- CAMK2G (calcium/calmodulin dependent protein kinase II gamma)
- EIF4E (eukaryotic translation initiation factor 4E)
- VCAN (versican)
- CDK6 (cyclin dependent kinase 6)
- MMP9 (matrix metallopeptidase 9)
- SDC1 (syndecan 1)
- PLN (phospholamban)
- COL1A1 (collagen type I alpha 1 chain)
- TGFB3 (transforming growth factor beta 3)
- SMAD3 (SMAD family member 3)
- IGF1R (insulin like growth factor 1 receptor)
